Phenotype: muscle cell of A1-7 ventral longitudinal muscle 3
Species: Drosophila melanogaster
Database: FlyBase phenotype annotations (phenotypic class, or the anatomical structure affected)
Description: Any muscle cell (FBbt:00005074) that is part of some A1-7 ventral longitudinal muscle 3 (FBbt:00058432).
Identifier: FBbt:00000604
Synonyms: A1-7 vio2 cell; A1-7 VL3 cell; muscle cell of A1-7 ventral internal oblique 2
Parent terms: is a A1-7 ventral longitudinal muscle cell; is a muscle cell of ventral longitudinal muscle 3; part of A1-7 ventral longitudinal muscle 3
Child terms with annotated genes: muscle cell of abdominal 2 ventral longitudinal muscle 3 (2); muscle cell of abdominal 3 ventral longitudinal muscle 3 (2); muscle cell of abdominal 4 ventral longitudinal muscle 3 (2); muscle cell of abdominal 5 ventral longitudinal muscle 3 (2); muscle cell of abdominal 6 ventral longitudinal muscle 3 (2); muscle cell of abdominal 7 ventral longitudinal muscle 3 (2)

Genes whose perturbation gives this phenotype (14):
- beta4GalNAcTA (beta1,4-N-acetylgalactosaminyltransferase A): β4GalNAcTA<4.1> PMID:17151241
- DAAM (Dishevelled Associated Activator of Morphogenesis): DAAM<Ex68> (late third instar larval stage) PMID:24586196
- KaiR1D (Kainate-type ionotropic glutamate receptor subunit 1D): KaiR1D<MB01010> (third instar larval stage) PMID:32973097
- lola (longitudinals lacking): lola<e76> PMID:10479449; lola<c46> PMID:10479449; lola<1A4> PMID:10479449
- myo (myoglianin): myo<Δ1> (larval stage) PMID:32633716
- Pen (Pendulin): Pen<D14> PMID:21151903
- Poxm (Pox meso): Poxm<R361> PMID:17942482
- robo1 (roundabout 1): robo1<1>
- Sec5 (Secretory 5): Sec5<E10> PMID:12575951
- SH3PX1 (SH3 and PX domain containing 1): SH3PX1<C1> (third instar larval stage) PMID:30518551
- sli (slit): sli<2>
- Smn (survival motor neuron): Smn<Δ> (larval stage) PMID:33154379
- Sol1 (Sol1): Sol1<bk2> (third instar larval stage) PMID:32973097; Sol1<bk1> (third instar larval stage) PMID:32973097
- unc-13 (unc-13): unc-13<B.CRISPR> (larval stage) PMID:33651992

Further genes annotated to more specific terms (2):
- Tig (Tiggrin)
- Fas3 (Fasciclin 3)
